Sinomicrurus japonicus: curated Gene Ontology annotations
Source: UniProt-GOA
Evidence codes: ISS sequence or structural similarity

mitochondrial inner membrane (cellular component, GO:0005743)
- MT-CYB (Cytochrome b): located in, ISS
